Organism: Homo sapiens
Source: Enrichr library lncHUB lncRNA Co-Expression
Set type: genes whose expression correlates most with the named gene across public RNA-seq samples
Resource: https://amp.pharm.mssm.edu/lnchub/

Genes (100):
ACCSL HACL2 TRIM63 NOX5 LRRC39 HDAC5 CLCN7 ST3GAL6 CAND2 ALX1 HHATL VPS11 ASB11 MITF NFKBIL1 VPS18 PKNOX2 ST3GAL4 TMEM200C SNHG32 ABR SNTA1 ABCB5 EFCAB5 SOX10
IGSF11 LRMDA MAP2K5 HRK CRTAC1 SNX8 GAPDHS GYG2 TECPR2 FN3K TBC1D16 FAM53B C12orf76 CCDC140 TYRO3 LGI3 KCNG2 C10orf90 HSPB2-C11orf52 VEGFB C16orf96 TSPAN10 GNG7 RGS12 DIRAS1
NOAZFP CABLES1 RGS20 ZBTB47 GPR137B PNMA3 LURAP1 ZNF106 STK32A SOX1 PIP4K2A ITPKB SLC27A1 SOX6 RRAGD GPR143 PNMA6A PFKFB2 SPACA1 SLC7A4 RAB38 LRRN4CL KIF6 SLC6A17 TRPM1
RILPL1 NANOS1 NRG3 LETMD1 FLYWCH1 TTC7B RTTN CAPN3 HSPB2 RENBP SYNPR PAX3 ST6GALNAC2 ASB10 CRTAP KIF25 ADCK1 HSD17B14 MLANA LNP1 EXTL1 AP5B1 CCDC13 RASGRP3 PLEKHH1

Gene list: HHATL-AS1
